Organism: Aspergillus nidulans FGSC A4
Source: Gene Ontology annotations
Aspect: cellular component
Evidence codes: IBA biological aspect of ancestor; IDA direct assay; IEA electronic annotation; IMP mutant phenotype

Genes annotated directly (5):
- ANIA_01953 (actin-related protein ArpA): part of, IBA
- ANIA_03185 (protein arp11): part of, IBA
- ANIA_03589: part of, IBA; IEA
- ANIA_04917 (protein nudR): part of, IBA; IEA
- ANIA_05022: part of, IDA PMID:21708978; IMP PMID:21708978; IBA

GO term: dynactin complex
A 20S multiprotein assembly of total mass about 1.2 MDa that activates dynein-based activity in vivo. A large structural component of the complex is an actin-like 40 nm filament composed of actin-related protein, to which other components attach.
Identifier: GO:0005869
Parent terms: is a microtubule associated complex; part of actin cytoskeleton
